Organism: Homo sapiens
Source: miEAA, NPInter mature

microRNAs (15):
hsa-miR-378a-5p, hsa-miR-378h, hsa-miR-378b, hsa-miR-377-3p, hsa-miR-378f, hsa-miR-106a-3p, hsa-miR-493-5p, hsa-miR-378e, hsa-miR-330-3p, hsa-miR-378c, hsa-miR-378i, hsa-miR-422a, hsa-miR-31-5p, hsa-miR-378d, hsa-miR-326

microRNA set: MIR210HG
